# mitochondrial large ribosomal subunit

Organism: Candida albicans SC5314
Source: Gene Ontology annotations
Aspect: cellular component
Evidence codes: IBA biological aspect of ancestor; ISO sequence orthology

The larger of the two subunits of a mitochondrial ribosome. Two sites on the ribosomal large subunit are involved in translation: the aminoacyl site (A site) and peptidyl site (P site).

Genes annotated directly (1):
- RRNL: part of, ISO PMID:15449175

Genes annotated directly: part of, IBA (35):
- CAALFM_C101580WA (mitochondrial 54S ribosomal protein uL13m)
- CAALFM_C104820CA (mitochondrial 54S ribosomal protein bL36m)
- CAALFM_C111880WA (mitochondrial 54S ribosomal protein mL43)
- CAALFM_C112610WA (mitochondrial 54S ribosomal protein mL57)
- CAALFM_C201030WA (mitochondrial 54S ribosomal protein uL16m)
- CAALFM_C201740CA (mitochondrial 54S ribosomal protein mL60)
- CAALFM_C203950WA (mitochondrial 54S ribosomal protein bL28m)
- CAALFM_C207190CA (mitochondrial 54S ribosomal protein bL12m)
- CAALFM_C207680WA (mitochondrial 54S ribosomal protein uL5m)
- CAALFM_C300450CA (mitochondrial 54S ribosomal protein uL2m)
- CAALFM_C403410WA (mitochondrial 54S ribosomal protein uL22m)
- CAALFM_C404820CA (mitochondrial 54S ribosomal protein uL10m)
- CAALFM_C500030WA (mitochondrial 54S ribosomal protein uL1m)
- CAALFM_C500130CA (mitochondrial 54S ribosomal protein uL14m)
- CAALFM_C500320WA (mitochondrial 54S ribosomal protein bL34m)
- CAALFM_C500820WA (mitochondrial 54S ribosomal protein mL46)
- CAALFM_C501050CA (mitochondrial 54S ribosomal protein bL19m)
- CAALFM_C503410CA (mitochondrial 54S ribosomal protein mL58)
- CAALFM_C703000CA (mitochondrial 54S ribosomal protein bL21m)
- CAALFM_CR00490WA (mitochondrial 54S ribosomal protein uL3m)
- CAALFM_CR04580WA (mitochondrial 54S ribosomal protein bL32m)
- CAALFM_CR05150WA (mitochondrial 54S ribosomal protein mL53)
- CAALFM_CR07320CA (mitochondrial 54S ribosomal protein uL29m)
- CAALFM_CR10830CA (mitochondrial 54S ribosomal protein mL59)
- IMG2 (mitochondrial 54S ribosomal protein mL49)
- MRP20 (mitochondrial 54S ribosomal protein uL23m)
- MRP7 (mitochondrial 54S ribosomal protein bL27m)
- MRPL10 (mitochondrial 54S ribosomal protein uL15m)
- MRPL19 (mitochondrial 54S ribosomal protein uL11m)
- MRPL27 (mitochondrial 54S ribosomal protein mL41)
- MRPL36 (mitochondrial 54S ribosomal protein bL31m)
- MRPL37 (mitochondrial 54S ribosomal protein mL54)
- MRPL6 (mitochondrial 54S ribosomal protein uL6m)
- MRPL8 (mitochondrial 54S ribosomal protein bL17m)
- YML6 (mitochondrial 54S ribosomal protein uL4m)

Identifier: GO:0005762
Parent terms: is a organellar large ribosomal subunit; is a mitochondrial protein-containing complex; part of mitochondrial ribosome
